Set: mir20b
Organism: Homo sapiens
Source: Harmonizome dataset GeneRIF Biological Term Annotations
Set type: biological term
Association: gene-biological term associations from literature-supported statements describing functions of genes
Measurement: association by literature curation
microRNA 20b. microRNAs (miRNAs) are short (20-24 nt) non-coding RNAs that are involved in post-transcriptional regulation of gene expression in multicellular organisms by affecting both the stability and translation of mRNAs. miRNAs are transcribed by RNA polymerase II as part of capped and polyadenylated primary transcripts (pri-miRNAs) that can be either protein-coding or non-coding. The primary transcript is cleaved by the Drosha ribonuclease III enzyme to produce an approximately 70-nt stem-loop precursor miRNA (pre-miRNA), which is further cleaved by the cytoplasmic Dicer ribonuclease to generate the mature miRNA and antisense miRNA star (miRNA*) products. The mature miRNA is incorporated into a RNA-induced silencing complex (RISC), which recognizes target mRNAs through imperfect base pairing with the miRNA and most commonly results in translational inhibition or destabilization of the target mRNA. The RefSeq represents the predicted microRNA stem-loop. [provided by RefSeq, Sep 2009] (NCBI Entrez Gene Database, 574032)

Genes (18):
- PTEN (phosphatase and tensin homolog)
- F2R (coagulation factor II thrombin receptor)
- CDKN2A (cyclin dependent kinase inhibitor 2A)
- MIR20A (microRNA 20a)
- MIR17 (microRNA 17)
- MIR21 (microRNA 21)
- CD274 (CD274 molecule)
- EGR1 (early growth response 1)
- VEGFA (vascular endothelial growth factor A)
- MIR126 (microRNA 126)
- MIR9-3 (microRNA 9-3)
- MIR148A (microRNA 148a)
- EPAS1 (endothelial PAS domain protein 1)
- MIR20B (microRNA 20b)
- MIR9-1 (microRNA 9-1)
- MIR9-2 (microRNA 9-2)
- MIR130B (microRNA 130b)
- HIF1A (hypoxia inducible factor 1 subunit alpha)
